dioctanoylglycerol pyrophosphate
Homo sapiens, Probes & Drugs

Targets (4):
- LPAR1 (lysophosphatidic acid receptor 1): antagonist; biochemical pActivity 5.16; cellular pActivity 5.32
- GPR87 (G protein-coupled receptor 87): antagonist
- P2RY10 (P2Y receptor family member 10): antagonist
- LPAR3 (lysophosphatidic acid receptor 3): agonist, antagonist; biochemical pActivity 6.97; cellular pActivity 6.52
